extracellular region
Dictyostelium discoideum, Gene Ontology annotations

The space external to the outermost structure of a cell. For cells without external protective or external encapsulating structures this refers to space outside of the plasma membrane. This term covers the host cell environment outside an intracellular parasite.

Identifier: GO:0005576
Synonyms: extracellular
Parent terms: is a cellular anatomical structure
Child terms with annotated genes: external encapsulating structure (202); extracellular organelle (2)
Aspect: cellular component
Evidence codes: EXP inferred from experiment; IBA biological aspect of ancestor; IDA direct assay; IEA electronic annotation; IMP mutant phenotype; ISS sequence or structural similarity; TAS traceable author statement

Genes annotated directly (48):
- 29C (hypothetical protein): located in, EXP PMID:27187592; IEA
- acbA (acyl-CoA binding protein): located in, IMP PMID:15897458
- alfA (hypothetical protein): is active in, IDA (existence starts and ends during sorocarp development) PMID:1310316
- ampA (adhesion modulation protein A): located in, IDA PMID:11884033
- aprA (PhoPQ-activated pathogenicity-related protein): located in, IDA PMID:16176950; IDA PMID:18611962; IEA
- cadA (calcium-dependent cell adhesion molecule-1): is active in, IDA (existence overlaps biological process involved in interaction with symbiont) PMID:31355329
- calA (hypothetical protein): is active in, IDA PMID:21402150
- celA (cellulase 270-6): located in, IDA PMID:1869562
- cf45-1 (component of the counting factor complex): located in, IDA PMID:12912898; IEA
- cf50-1 (component of the counting factor complex): located in, IDA PMID:12117815; IEA
- cf50-2 (component of the counting factor complex): located in, IDA PMID:12117815; IEA
- cfaD (cathepsin L-like proteinase): is active in, IBA | located in, IDA PMID:18611962; IEA
- cln5 (hypothetical protein): is active in, IDA (part of sorocarp development) PMID:30048658
- cmfA (conditioned medium factor): located in, IDA PMID:1663029
- ctnA (component of the counting factor complex): located in, IDA PMID:10444594; IEA
- ctsD (cathepsin D): located in, IEA | part of, IDA PMID:10523518
- DDB_G0270288 (cellulose-binding domain-containing protein): located in, ISS PMID:15309638
- DDB_G0270290 (cellulose-binding domain-containing protein): located in, ISS PMID:15309638
- DDB_G0270292 (cellulose-binding domain-containing protein): located in, ISS PMID:15309638
- DDB_G0270294 (cellulose-binding domain-containing protein): located in, ISS PMID:15309638
- DDB_G0275179 (adenosine deaminase-related growth factor): located in, TAS PMID:41406008; IEA
- DDB_G0277191 (cellulose-binding domain-containing protein): located in, ISS PMID:15309638
- DDB_G0281233 (cellulose-binding domain-containing protein): located in, ISS PMID:15309638
- DDB_G0284303 (cellulose-binding domain-containing protein): located in, ISS PMID:15309638
- DDB_G0287367 (hypothetical protein): is active in, IBA | located in, ISS; IEA
- DDB_G0287399 (hypothetical protein): located in, EXP PMID:27187592; IEA
- DDB_G0287821 (cellulose-binding domain-containing protein): located in, ISS PMID:15309638
- dicB (discoidin-inducing complex protein): located in, IDA PMID:15947191; IEA
- ecmF (cellulose-binding domain-containing protein): located in, ISS PMID:15309638
- ecmG (cellulose-binding domain-containing protein): located in, ISS PMID:15309638
- ecmH (cellulose-binding domain-containing protein): located in, ISS PMID:15309638
- ecmI (cellulose-binding domain-containing protein): located in, ISS PMID:15309638
- ecmJ (cellulose-binding domain-containing protein): located in, ISS PMID:15309638
- ecmK (cellulose-binding domain-containing protein): located in, ISS PMID:15309638
- ecmL (cellulose-binding domain-containing protein): located in, IEA; ISS PMID:15309638
- gghA (gamma-glutamyl hydrolase): located in, ISS; IEA
- gghB (gamma-glutamyl hydrolase): located in, ISS; IEA
- p17 (hypothetical protein): located in, EXP PMID:27340834; IEA | part of, IDA PMID:27187592
- pde4 (cAMP-specific phosphodiesterase): located in, TAS PMID:15473840
- pde7 (cAMP phosphodiesterase): located in, IDA PMID:17040207; IEA
- pdiA (cAMP phosphodiesterase inhibitor): is active in, IDA (existence overlaps asexual reproduction; existence overlaps cellular response to starvation) PMID:6265456
- pdsA (cAMP phosphodiesterase): is active in, IDA PMID:6265455 | located in, IEA
- poxA (animal heme peroxidase family protein): located in, TAS PMID:29242189; IEA
- psiA (PA14 domain-containing protein): is active in, IBA | located in, IEA | part of, IDA PMID:15367206
- psiF (PA14 domain-containing protein): is active in, IBA | located in, IDA PMID:15947191; IEA
- pspA (cell surface glycoprotein PsA precursor): located in, IDA PMID:3837179
- smlA (hypothetical protein): colocalizes with, IDA PMID:8787732
- st15 (cellulose-binding domain-containing protein): located in, ISS PMID:15309638

Genes annotated directly: is active in, IBA | located in, IEA (26):
- DDB_G0272530 (hypothetical protein)
- DDB_G0275713 (DUF781 family protein)
- DDB_G0279047 (hypothetical protein)
- DDB_G0281077 (hypothetical protein)
- DDB_G0281079 (hypothetical protein)
- DDB_G0285823 (peptidase M28 domain-containing protein)
- DDB_G0287427 (hypothetical protein)
- DDB_G0291576 (DUF781 family protein)
- gmsA (hypothetical protein)
- plbA (phospholipase B)
- plbB (phospholipase B-like protein)
- plbC (phospholipase B-like protein)
- plbD (phospholipase B-like protein)
- plbE (phospholipase B-like protein)
- plbF (phospholipase B-like protein)
- plbG (phospholipase B-like protein)
- pldG (glycosylphosphatidylinositol phospholipase D)
- psiB (PA14 domain-containing protein)
- psiC (PA14 domain-containing protein)
- psiD (PA14 domain-containing protein)
- psiE (PA14 domain-containing protein)
- psiQ (PA14 domain-containing protein)
- psiR (PA14 domain-containing protein)
- psiS (PA14 domain-containing protein)
- sgmC (metallophosphoesterase domain-containing protein)
- sgmD (hypothetical protein)

Genes annotated directly: is active in, IBA (65):
- cbfB (transcription factor jumonji, jmjC domain-containing protein)
- cprA (cysteine proteinase 1)
- cprB (cysteine protease)
- cprC (cysteine proteinase 3)
- cprD (cysteine protease 4)
- cprE (cysteine proteinase 5 precursor)
- cprF (cysteine proteinase)
- cprG (cysteine proteinase)
- ctsB (cathepsin B precursor)
- ctsZ (cathepsin Z precursor)
- DDB_G0267624 (hypothetical protein)
- DDB_G0268266 (hypothetical protein)
- DDB_G0269576 (hypothetical protein)
- DDB_G0269892 (hypothetical protein)
- DDB_G0270342 (hypothetical protein)
- DDB_G0270920 (hypothetical protein)
- DDB_G0272042 (hypothetical protein)
- DDB_G0272298 (hypothetical protein)
- DDB_G0272420 (hypothetical protein)
- DDB_G0272742 (hypothetical protein)
- DDB_G0274385 (hypothetical protein)
- DDB_G0275585 (hypothetical protein)
- DDB_G0276111 (hypothetical protein)
- DDB_G0278171 (hypothetical protein)
- DDB_G0278401 (hypothetical protein)
- DDB_G0280097 (PA14 domain-containing protein)
- DDB_G0280187 (cathepsin Z-like protein)
- DDB_G0280263 (glycoside hydrolase family 16 protein)
- DDB_G0281083 (hypothetical protein)
- DDB_G0281399 (hypothetical protein)
- DDB_G0282991 (hypothetical protein)
- DDB_G0283303 (hypothetical protein)
- DDB_G0283521 (hypothetical protein)
- DDB_G0285283 (hypothetical protein)
- DDB_G0285535 (hypothetical protein)
- DDB_G0286055 (hypothetical protein)
- DDB_G0287709 (hypothetical protein)
- DDB_G0288221 (hypothetical protein)
- DDB_G0288563 (hypothetical protein)
- DDB_G0288963 (peptidase M14 family protein)
- DDB_G0289697 (FAD dependent oxidoreductase domain-containing protein)
- DDB_G0290677 (hypothetical protein)
- DDB_G0291191 (cysteine protease)
- DDB_G0292462 (hypothetical protein)
- DDB_G0293346 (hypothetical protein)
- DDB_G0295845 (ribonuclease T2)
- ddiA (ribonuclease T2)
- nagA (glycoside hydrolase family 20 protein)
- nagB (glycoside hydrolase family 20 protein)
- nagC (glycoside hydrolase family 20 protein)
- nagD (glycoside hydrolase family 20 protein)
- nagE (glycoside hydrolase family 20 protein)
- psaA (puromycin-sensitive aminopeptidase-like protein)
- psaB (puromycin-sensitive aminopeptidase-like protein)
- psiG-1 (PA14 domain-containing protein)
- psiG-2 (PA14 domain-containing protein)
- psiH (PA14 domain-containing protein)
- psiI (PA14 domain-containing protein)
- psiJ (PA14 domain-containing protein)
- psiK (PA14 domain-containing protein)
- psiL (PA14 domain-containing protein)
- psiM (PA14 domain-containing protein)
- psiN (PA14 domain-containing protein)
- psiO (PA14 domain-containing protein)
- psiP (PA14 domain-containing protein)

Genes annotated directly: located in, IEA (131):
- DDB_G0278001 (hypothetical protein)
- DDB_G0295485 (EGF-like domain-containing protein)
- DDB_G0291103 (hypothetical protein)
- chid1 (chitinase domain-containing protein 1)
- DDB_G0274735 (hypothetical protein)
- DDB_G0290419 (hypothetical protein)
- DDB_G0284847 (hypothetical protein)
- DDB_G0290521 (hypothetical protein)
- gerA (germination protein p109)
- DDB_G0270700 (hypothetical protein)
- DDB_G0288097 (hypothetical protein)
- DDB_G0284671 (hypothetical protein)
- DDB_G0277357 (RmlC-like cupin family protein)
- cfaA (counting factor associated protein)
- DDB_G0270582 (peptidase M20 family protein)
- staB (cellulose-binding domain-containing protein)
- DDB_G0278881 (mannose-6-phosphate receptor domain-containing protein)
- DDB_G0280277 (hypothetical protein)
- DDB_G0282555 (hypothetical protein)
- grn (granulin domain-containing protein)
- DDB_G0274609 (countin-like protein)
- expl7 (expansin-like protein)
- DDB_G0274557 (hypothetical protein)
- cfaB (counting factor associated protein)
- sapA (saposin A)
- DDB_G0275255 (hypothetical protein)
- sgmB (metallophosphoesterase domain-containing protein)
- DDB_G0272512 (hypothetical protein)
- DDB_G0287873 (hypothetical protein)
- sgmA (hypothetical protein)
- DDB_G0293762 (carbohydrate-binding domain-containing protein)
- gdt7 (hypothetical protein)
- DDB_G0289517 (hypothetical protein)
- DDB_G0293492 (glycoside hydrolase family 25 protein)
- DDB_G0291912 (carboxypeptidase C)
- expl2 (expansin-like protein)
- DDB_G0291508 (hypothetical protein)
- DDB_G0293566 (glycoside hydrolase family 25 protein)
- DDB_G0291626 (hypothetical protein)
- dcd2A (acid ceramidase)
- DDB_G0278313 (pectin lyase-like family protein)
- DDB_G0283449 (hypothetical protein)
- manF (hypothetical protein)
- gerB (germination protein p109)
- dcd1B (acid N-acylsphingosine amidohydrolase-like protein)
- athl1 (acid trehalase-like protein 1)
- gdcA (gp64 and disintegrin-like, cysteine-rich protein)
- DDB_G0278243 (hypothetical protein)
- colC (Cna B-type domain-containing protein)
- DDB_G0280503 (hypothetical protein)
- cfaC (counting factor associated protein)
- DDB_G0269618 (hypothetical protein)
- DDB_G0284339 (saposin B domain-containing protein)
- DDB_G0282951 (hypothetical protein)
- colD (Cna B-type domain-containing protein)
- manC (hypothetical protein)
- DDB_G0282307 (hypothetical protein)
- DDB_G0293186 (hypothetical protein)
- DDB_G0289443 (peptidoglycan-binding lysin domain)
- DDB_G0289171 (hypothetical protein)
- DDB_G0286675 (hypothetical protein)
- DDB_G0276439 (glycoside hydrolase family 25 protein)
- DDB_G0290387 (hypothetical protein)
- expl5 (expansin-like protein)
- DDB_G0291113 (saposin B domain-containing protein)
- DDB_G0286651 (saposin B domain-containing protein)
- DDB_G0275685 (hypothetical protein)
- DDB_G0277453 (hypothetical protein)
- DDB_G0280307 (beta-lactamase family protein)
- DDB_G0282937 (hypothetical protein)
- DDB_G0285615 (hypothetical protein)
- DDB_G0274511 (peptidase S10 family protein)
- qpct (glutaminyl-peptide cyclotransferase)
- colA (Cna B-type domain-containing protein)
- DDB_G0286225 (hypothetical protein)
- DDB_G0292826 (hypothetical protein)
- DDB_G0288841 (hypothetical protein)
- DDB_G0292828 (hypothetical protein)
- DDB_G0274171 (hypothetical protein)
- DDB_G0281701 (hypothetical protein)
- DDB_G0287599 (hypothetical protein)
- DDB_G0287195 (hypothetical protein)
- DDB_G0277463 (hypothetical protein)
- comF-1 (hypothetical protein)
- DDB_G0290879 (hypothetical protein)
- gerC (germination protein p109)
- DDB_G0271242 (hypothetical protein)
- DDB_G0281861 (hypothetical protein)
- cf60 (component of the counting factor complex)
- ecmA (extracellular matrix protein ST430)
- dcd2B (neutral/alkaline nonlysosomal ceramidase family protein)
- DDB_G0288095 (hypothetical protein)
- DDB_G0279255 (hypothetical protein)
- DDB_G0292248 (hypothetical protein)
- DDB_G0285441 (hypothetical protein)
- DDB_G0276787 (hypothetical protein)
- dnajc3 (DNAJ heat shock N-terminal domain-containing protein)
- DDB_G0281771 (hypothetical protein)
- ctnC (hypothetical protein)
- DDB_G0274699 (hypothetical protein)
- DDB_G0278613 (EGF-like domain-containing protein)
- DDB_G0281843 (hypothetical protein)
- DDB_G0282557 (hypothetical protein)
- dcd1A (acid N-acylsphingosine amidohydrolase-like protein)
- DDB_G0273577 (hypothetical protein)
- comF-2 (hypothetical protein)
- tpp1 (peptidase S8 and S53 domain-containing protein)
- DDB_G0275629 (hypothetical protein)
- DDB_G0274485 (hypothetical protein)
- colB (Cna B-type domain-containing protein)
- DDB_G0288219 (hypothetical protein)
- DDB_G0273449 (hypothetical protein)
- DDB_G0288475 (hypothetical protein)
- DDB_G0288017 (hypothetical protein)
- DDB_G0292824 (hypothetical protein)
- DDB_G0289575 (hypothetical protein)
- staA (cellulose-binding domain-containing protein)
- ctnB (hypothetical protein)
- DDB_G0276193 (polymorphic membrane protein repeat-containing protein)
- manB (hypothetical protein)
- DDB_G0276383 (hypothetical protein)
- DDB_G0271670 (hypothetical protein)
- DDB_G0287549 (hypothetical protein)
- DDB_G0277445 (hypothetical protein)
- DDB_G0272238 (hypothetical protein)
- DDB_G0286953 (hypothetical protein)
- DDB_G0292822 (hypothetical protein)
- DDB_G0274181 (glycoside hydrolase family 25 protein)
- DDB_G0284813 (hypothetical protein)
- DDB_G0282065 (hypothetical protein)
- DDB_G0274779 (hypothetical protein)

Further genes annotated to more specific terms (182):
abpA, hspD, DDB_G0270488, pdi2, rpl13, ancA, sodA, glud1, DDB_G0267546, rps9, sahA, rpl9, sigD, rps8, rps12, dscC-2, proA, lpd, mvpB, ecmB, DDB_G0271274, limE, DDB_G0278707, cotA, abnB,
rpl28, DDB_G0279681, DDB_G0282589, cbpG, DDB_G0282833, DDB_G0289693, atp9, ranA, DDB_G0293046, rps29, DDB_G0278559, rps4, pspD, DDB_G0282255, H2Bv3, rpl7, rpl8, dscD-1, cotC, rpl17, trxC, valS1, DDB_G0267918, rpsA, atp1,
rpl15-2, pspB, DDB_G0272094, rps2, DDB_G0278437, cap, DDB_G0282575, cad2, rpl30, fba, DDB_G0279449, manD, DDB_G0292054, DDB_G0270368, ecmC, rpl35a, DDB_G0278421, corA, DDB_G0273867, DDB_G0278423, cbpD2, mhsp70, acaA, act18, DDB_G0284287,
rps3, tgrM1, rps3a, cryS, DDB_G0269078, tipD, pkiA, porA, rpl11, rpl7a, dscE, spiA, DDB_G0283555, rpl27a, rpl23a, DDB_G0278519, DDB_G0279541, ndkM, DDB_G0277355, DDB_G0278537, efa1G, cotB, DDB_G0292096, abnC, rpl15-1,
DDB_G0278553, metK, rps6, arcA, csbC, DDB_G0289363, rplP0, DDB_G0286219, rpl6, rps14, H1, hspB, gpdA, DDB_G0277615, trap1, mhcA, ecmD, rplP2, rab1A, rpl21, rpl3, psvA, dscC-1, DDB_G0290309, DDB_G0278565,
rps15a, aco2, celB, argE, abpC, DDB_G0278557, zakA, DDB_G0292080, grlN, DDB_G0278399, rpl4, ugpB, DDB_G0276969, rps20, rps26, mdhB, DDB_G0280339, DDB_G0287611, DDB_G0286649, dscD-2, rps16, efaAI, DDB_G0278561, DDB_G0278439, DDB_G0271722,
DDB_G0286373, rpl5, enoA, DDB_G0276821, DDB_G0268756, H4a, cotE, rapA, proB, rps5, DDB_G0273123, DDB_G0270328, gpbB, DDB_G0279219, DDB_G0268106, dscA-2, shmt1, DDB_G0272434, rpl14, DDB_G0287641, cotD, mlcE, H4b, rps25, rpl23,
efbA, DDB_G0292634, psmA5, csbB, DDB_G0290593, dscA-1, fttB
